Pathway: transaldolase deficiency pathway
Species: Rattus norvegicus
Database: Rat Genome Database Pathway Ontology annotations
Description: Transaldolase deficiency results from alteration in the pentose phosphate metabolic pathway, an alternative route of glucose oxidation that produces reducing equivalents. The condition affects many systems.
Identifier: PW:0001629
Synonyms: Eyaid syndrome pathway; TALDO deficiency pathway
Parent terms: is a inborn error of carbohydrate metabolism pathway
Evidence codes: ISO sequence orthology

Genes annotated directly: ISO from SMPDB (16):
Aldoa, Prps1l1, Pgd, Pgm1, Gpi, Aldoart2, Tkt, Taldo1, Dera, Rpe, Pgls, G6pd, Rpia, Rbks, Fbp1, Pfkl
